Disease: psoriatic arthritis
Species: Rattus norvegicus
Database: Alliance of Genome Resources disease annotations
Description: An arthritis that is characterized by joint inflammation that usually occurs in combination with psoriasis.
Identifier: DOID:9008
Synonyms: arthritic psoriasis; arthritis psoriatica; arthropathic psoriasis; Psoriasis Arthropathica; psoriatic arthropathy
Parent terms: is a autoimmune disease of skin and connective tissue; is a spondyloarthropathy; is a primary immunodeficiency disease; is a arthritis; is a psoriasis
Evidence codes: IEA electronic annotation

Associated genes (15):
- Cyp1a1 (cytochrome P450, family 1, subfamily a, polypeptide 1): implicated via orthology, IEA based on CYP1A1 (Hsa)
- Ccl4 (C-C motif chemokine ligand 4): marker via orthology, IEA based on CCL4 (Hsa)
- Ptpn22 (protein tyrosine phosphatase, non-receptor type 22): implicated via orthology, IEA based on PTPN22 (Hsa)
- Irak1 (interleukin-1 receptor-associated kinase 1): implicated via orthology, IEA based on IRAK1 (Hsa)
- Lta (lymphotoxin alpha): marker via orthology, IEA based on LTA (Hsa) | implicated via orthology, IEA based on LTA (Hsa)
- Pecam1 (platelet and endothelial cell adhesion molecule 1): implicated via orthology, IEA based on PECAM1 (Hsa)
- Mmp1b (matrix metallopeptidase 1b (interstitial collagenase)): marker via orthology, IEA based on MMP1 (Hsa)
- Il13 (interleukin 13): implicated via orthology, IEA based on IL13 (Hsa)
- Mmp1 (matrix metallopeptidase 1): marker via orthology, IEA based on MMP1 (Hsa)
- Stat3 (signal transducer and activator of transcription 3): implicated via orthology, IEA based on STAT3 (Hsa)
- Ccr2 (C-C motif chemokine receptor 2): implicated via orthology, IEA based on CCR2 (Hsa)
- Stat4 (signal transducer and activator of transcription 4): implicated via orthology, IEA based on STAT4 (Hsa)
- Tnf (tumor necrosis factor): implicated via orthology, IEA based on TNF (Hsa)
- Mmp3 (matrix metallopeptidase 3): marker via orthology, IEA based on MMP3 (Hsa)
- Il17a (interleukin 17A): implicated via orthology, IEA based on IL17A (Hsa)
